Gene list: CCLFPEDS0003T
Species: Homo sapiens
Database: Enrichr library DepMap WG CRISPR Screens Broad CellLines 2019
Set type: genes whose CRISPR knockout reduces the fitness of a cancer cell line
Resource: https://depmap.org/

Genes (293):
BLID, NDUFS1, FHIP2B, HCRTR1, FLT3LG, PEF1, IPO5, MED31, NUFIP1, DDA1, ATOSA, TMEM183A, LINC02694, ACE, CIB4, ARID3B, ZC3H11A, ATP1B3, ACTR5, CD37, KRT12, UGT1A7, OR3A3, GNPNAT1, PFDN4,
MEMO1, DAXX, DDX39B, S100A7A, MRPS18C, GOLGA6B, FNDC10, CT62, CSH2, POLQ, ABCB10, MON2, TMOD4, RNF41, SCNM1, SLBP, MRPL22, NDUFAF7, POLG, PDE12, ACTN1, CENPU, YPEL1, UPF3A, KRT17,
SEC14L6, BRAT1, TMCO4, ZNF622, PSG6, IER3IP1, C1orf226, RHPN1, MRPL51, MAEA, C19orf25, COPS9, SLC2A1, PPP1R13L, ZNF24, ATP6V1E2, B3GNT9, PRODH, CSNK2A3, DAOA, NDUFA5, PDCD6IP, ARID1B, CHTF18, ZC3HC1,
ZNHIT1, ZBTB24, DNAJA1, BET1, DNAJB11, OR10C1, SH3PXD2A, CHTOP, ATP6V1G2, ZNF367, CEACAM7, UAP1, LIN52, DHX29, TAF12, MRPS30, ERCC4, ENSA, RANBP3, RPUSD4, VPS72, OXSM, ARHGEF7, LRRC15, TMEM242,
ATXN1L, CACNG1, CDK19, PPM1G, ACTR3, MBD4, KNTC1, CCDC106, SLC30A9, ZEB1, DPH7, DLST, COG7, KRTAP4-7, PRPF39, PRAMEF5, LGALS12, OPA1, SLIRP, SLC3A2, CSAD, MRPL23, FDX1, NPIPB5, RPIA,
ZNF680, SLC39A10, POLR1G, TAF3, EXOC2, HDIP1, CENPP, PIK3R2, AK4, ZNF33B, MDM2, FBXO3, JUND, COX11, WARS2, ACSL3, CBLN1, TRNAU1AP, SIX4, GBP4, SLC7A1, LYPD4, NPIPA5, TRMT6, TYW1B,
IRS2, C15orf40, CYP4B1, STK11, STT3A, BACC1, NSMCE4A, ABHD17A, QRICH1, MRPS28, CTC1, EGLN2, ATF6B, GATA3, PRAMEF17, CLTB, C3orf38, YWHAZ, C8orf33, ZNF551, PUS1, RPL26L1, RPL22L1, ARL5C, DPPA5,
WDR83OS, CEP295, HS6ST1, SHC1, RAB18, TSC22D2, CHLSN, ZFR, HOXD11, LEMD2, COP1, SLC26A11, LMAN2, MOK, ACTN4, BAG6, RBM34, STN1, ANKRD11, TNFRSF12A, SREK1, CAMKK2, PXN, FAM219A, ATIC,
RNH1, CD2BP2, PTTG1, CEP55, CCDC88B, DET1, FAM193B, TRIM49C, SLC16A5, UBE2J2, UBIAD1, ATXN1, LOXL3, AAK1, MRM2, PON1, PI4KB, TIPRL, TIGD1, EDEM2, CCDC9, IMPDH1, ITGA9, LCE1E, KIAA1143,
TBC1D31, TULP1, MUS81, CDK12, CDK4, UBE2G1, BICRA, OSBP, BRD2, DYRK1A, VTI1B, MRPL44, LARP1, SAMD4A, VWA8, TRMT1L, ZGRF1, SCTR, STRA13, NWD1, ISG15, DPH5, SMIM7, ODR4, C16orf95,
IGF2, CSNK1D, TWF1, INS, MBNL1, ENPP7, MXRA7, NUP58, WDR83, SNAP29, FAM174C, UBE2Z, USE1, EEF1E1, TAF6L, GET4, VPS45, RAC3, TENT4A, CIC, NSUN4, FANCD2, GNG13, ATP5PB, MALSU1,
SOX15, ZNF593, APC, UNC45B, POU3F3, BCDIN3D, ACD, KRTDAP, GATAD2A, F2RL1, RNF25, HDGFL2, MYL12A, COX6A1, PCDHA2, HAPLN4, ESCO2, MTCH2
